Gene set: papillomavirus infections; uterine cervical neoplasms
Species: Homo sapiens
Database: Harmonizome dataset GAD Gene-Disease Associations
Description: disease cluster belonging to disease group cancer (Genetic Association Database)
Set type: disease
Association: gene-disease associations curated from genetic association studies
Measurement: genetic association by data aggregation from genome-wide association and other genetic association studies

Genes (7):
- APEX1 (apurinic/apyrimidinic endodeoxyribonuclease 1)
- MBL2 (mannose binding lectin 2)
- PSMB8 (proteasome 20S subunit beta 8)
- PSMB9 (proteasome 20S subunit beta 9)
- TAP1 (transporter 1, ATP binding cassette subfamily B member)
- TAP2 (transporter 2, ATP binding cassette subfamily B member)
- TAPBP (TAP binding protein)
